GO term: regulation of carbohydrate catabolic process
Species: Homo sapiens
Database: Gene Ontology annotations
Description: Any process that modulates the frequency, rate, or extent of the chemical reactions and pathways resulting in the breakdown of carbohydrates.
Identifier: GO:0043470
Parent terms: is a regulation of carbohydrate metabolic process; is a regulation of catabolic process
Regulates: regulates carbohydrate catabolic process
Child terms with annotated genes: regulation of glycogen catabolic process (6); regulation of glycolytic process (52); regulation of pentose-phosphate shunt (6)
Aspect: biological process
Evidence codes: IEA electronic annotation; IMP mutant phenotype

Genes annotated directly (1):
- SCARB2 (scavenger receptor class B member 2): involved in, IMP (has input glucosylceramide) PMID:18022370; IEA

Further genes annotated to more specific terms (59):
- ACTN3 (actinin alpha 3)
- ADCY10 (adenylate cyclase 10)
- ALDOB (aldolase, fructose-bisphosphate B)
- APP (amyloid beta precursor protein)
- ARL2 (ARF like GTPase 2)
- ARNT (aryl hydrocarbon receptor nuclear translocator)
- CBFA2T3 (CBFA2/RUNX1 partner transcriptional co-repressor 3)
- EIF6 (eukaryotic translation initiation factor 6)
- EP300 (EP300 lysine acetyltransferase)
- FBP1 (fructose-bisphosphatase 1)
- FLCN (folliculin)
- GAPDHS (glyceraldehyde-3-phosphate dehydrogenase, spermatogenic)
- GCK (glucokinase)
- GCKR (glucokinase regulator)
- GIT1 (GIT ArfGAP 1)
- HDAC4 (histone deacetylase 4)
- HIF1A (hypoxia inducible factor 1 subunit alpha)
- IFNG (interferon gamma)
- IGF1 (insulin like growth factor 1)
- INS (insulin)
- INSR (insulin receptor)
- JMJD8 (jumonji domain containing 8)
- MLST8 (MTOR associated protein MLST8)
- MLXIPL (MLX interacting protein like)
- MTOR (mechanistic target of rapamycin kinase)
- NCOR1 (nuclear receptor corepressor 1)
- NUPR1 (nuclear protein 1, transcriptional regulator)
- OGT (O-linked N-acetylglucosamine (GlcNAc) transferase)
- P2RX7 (purinergic receptor P2X 7)
- PFKFB1 (6-phosphofructo-2-kinase/fructose-2,6-biphosphatase 1)
- PFKFB2 (6-phosphofructo-2-kinase/fructose-2,6-biphosphatase 2)
- PFKFB3 (6-phosphofructo-2-kinase/fructose-2,6-biphosphatase 3)
- PFKFB4 (6-phosphofructo-2-kinase/fructose-2,6-biphosphatase 4)
- PHKA1 (phosphorylase kinase regulatory subunit alpha 1)
- PHKG2 (phosphorylase kinase catalytic subunit gamma 2)
- PPARA (peroxisome proliferator activated receptor alpha)
- PPP1CA (protein phosphatase 1 catalytic subunit alpha)
- PPP1R3B (protein phosphatase 1 regulatory subunit 3B)
- PPP2CA (protein phosphatase 2 catalytic subunit alpha)
- PRKAA1 (protein kinase AMP-activated catalytic subunit alpha 1)
- PRKAA2 (protein kinase AMP-activated catalytic subunit alpha 2)
- PRKACA (protein kinase cAMP-activated catalytic subunit alpha)
- PRKAG1 (protein kinase AMP-activated non-catalytic subunit gamma 1)
- PRKAG2 (protein kinase AMP-activated non-catalytic subunit gamma 2)
- PRKAG3 (protein kinase AMP-activated non-catalytic subunit gamma 3)
- PRXL2C (peroxiredoxin like 2C)
- PSEN1 (presenilin 1)
- RPTOR (regulatory associated protein of MTOR complex 1)
- SIRT6 (sirtuin 6)
- SLC2A6 (solute carrier family 2 member 6)
- SLC4A4 (solute carrier family 4 member 4)
- SRC (SRC proto-oncogene, non-receptor tyrosine kinase)
- STING1 (stimulator of interferon response cGAMP interactor 1)
- TIGAR (TP53 induced glycolysis regulatory phosphatase)
- TP53 (tumor protein p53)
- TRIM63 (tripartite motif containing 63)
- UCHL1 (ubiquitin C-terminal hydrolase L1)
- ZBTB20 (zinc finger and BTB domain containing 20)
- ZBTB7A (zinc finger and BTB domain containing 7A)
